Organism: Homo sapiens
Source: ChEA3 tissue library, brain
Content: genes co-expressed with the factor in samples of this tissue

Co-expressed genes (300):
RP11-512G4.1, OR5M11, TRIM64C, UROC1, CT83, ACTRT1, SPIN1, SMG9, TRIM63, RP11-457K10.2, AC007387.2, KARS1P1, THRA, HMGB1P31, PLEKHG5, NLGN2, WASH3P, SPRING1, CAP2P1, RP11-56B16.1, DEAF1, DNAJB2, MAP4, PHB1P15, FO538757.1,
FKBP8, TLE5, PPP2R5B, GRK2, SPOCK2, KLC2, CADM3, PPP1R9B, APLP2, MTSS2, ARHGEF11, GRINA, SPOCK1, ATP2A2, ATP6V1G2, MEF2D, HGFAC, ABLIM3, GDI1, CBX7, LZTS2, ITM2B, ATN1, NDRG2, PIP5K1C,
DAB2IP, IQSEC3, WBP2, TMCC2, APBB1, ARHGAP23, ATP1A1, ARHGEF25, MINK1, ABTB1, ALDOC, CLSTN3, NFIX, TOM1L2, CLSTN1, NDRG4, RP5-1187M17.10, EEF1A2, GPR162, TUBB4A, DLG4, RHOB, CAMTA2, NRXN2, TEF,
BRSK1, MAPRE3, GOLGA7B, FAIM2, MAPK8IP3, NR1D1, SIRPA, GNAO1, FAM131B, SCAMP5, ENO2, NAPA, TMEM151B, PHYHIP, KNDC1, GABRD, ARF3, PRNP, HID1, CPLX2, SLC8A2, KCNC3, GABARAPL1, KLF9, PLEKHM2,
SNPH, PSAP, RAB3A, PPFIA3, KCNJ9, YPEL3, GIT1, ZBTB4, RPS6KA4, BTBD6, JPH4, MGLL, GRIN2C, FOXO4, SPRYD3, JADE2, HPCAL1, MCF2L, MAPK8IP1, IGSF8, STX1B, RUNDC3A, CEP170B, ATP1A3, GNB1,
GABBR1, FXYD1, SYNGR1, ADAM11, CTSF, NPTX1, FZD10, KCNK1, TMEM59L, CNTNAP1, STMN3, DIRAS2, SLC12A5, NXPH3, HCN2, JPH3, DNAJC5, SH3GL2, AJM1, ATP6AP1, GSK3A, AGAP3, TNXB, STXBP1, ST6GALNAC6,
CADM4, SBF1, CRTC1, MAPK8IP2, TNFSF12, CAMK2B, PTK2B, CLIP3, CRY2, IQSEC2, NDRG1, NCDN, PRRT2, GNG13, SHISA4, SUN2, GRAMD1B, SNAP91, TUBA4A, KIF1A, ADORA1, PTPA, CDH22, HTR5A, SLC22A17,
ATP6V0E2, NCS1, APLP1, ABCA2, KIFC2, CLPTM1, CAMKK2, DGKZ, SLC6A17, NEXMIF, CIC, ADGRL1, PDZD4, CALM3, ULK1, TPPP, BIN1, CKMT1B, BCL6, ITPK1, LGI3, ABHD8, COBL, SFXN3, CPE,
PACSIN1, APBA2, KLHL22, CRYAB, TOLLIP, EPB41L1, CHGB, GAS7, PPFIA4, GALNT9, RUSC2, ANAPC2, PINK1, KCNK9, POLDIP2, KCNC1, SCN1B, KCTD2, SEPTIN5, DMTN, SKI, LYNX1, TMEM63C, RAP1GAP2, IDS,
FBXO41, NPIPB1P, PRKACA, PEA15, SRCIN1, SEPTIN4, RAB11FIP5, FAM107A, SEMA3G, NIPAL3, ASPNAT, NRN1, OGDHL, ITM2C, DIRAS1, RUSF1, GPRC5B, PDIA2, RASGRF1, NHERF2, PPP3R1, SYN1, ZNF358, PPP1R16B, MT-ND3,
BCL2L2, SCAF1, PSD2, KIAA0513, B4GAT1, NEURL1, CD81, PRRT1, TNS2, ROGDI, ANKH, USF2, SYP, CEND1, AGAP2, MTCH1, KLC1, ZC3H7B, MLF2, BTBD2, BEGAIN, SV2A, RTN3, MICAL2, ATP6V0A1,
TP53INP2, TSPAN9, LMTK1, PPP1R12C, NBL1, PLEKHB1, HR, PRKAR1B, NISCH, SCRT1, SNAP25, BHLHE40, SLC6A1, NDFIP1, DYNLL2, CTIF, CA10, ZBTB47, ZFYVE28, CHN2, PLK5, IRF2BP1, PRKCZ, MADD, CLIP2

Transcription factor: MAX (MYC associated transcriptional regulator X)
